Organism: Mus musculus
Source: DIANA-TarBase v9

Targets supported by HITS-CLIP (18):
- Numbl (numb-like)
- Celsr1 (cadherin, EGF LAG seven-pass G-type receptor 1)
- H3c7 (H3 clustered histone 7)
- Arhgef12 (Rho guanine nucleotide exchange factor 12)
- Alg11 (ALG11 alpha-1,2-mannosyltransferase)
- Tuba4a (tubulin, alpha 4A)
- Top2a (topoisomerase (DNA) II alpha)
- Kmt2c (lysine (K)-specific methyltransferase 2C)
- Cdkn1a (cyclin dependent kinase inhibitor 1A)
- Map3k12 (mitogen-activated protein kinase kinase kinase 12)
- Plau (plasminogen activator, urokinase)
- Hgs (HGF-regulated tyrosine kinase substrate)
- Dhx9 (DExH-box helicase 9)
- Celf1 (CUGBP, Elav-like family member 1)
- Cds2 (CDP-diacylglycerol synthase 2)
- Lzts1 (leucine zipper, putative tumor suppressor 1)
- Srsf2 (serine and arginine-rich splicing factor 2)
- Ppl (periplakin)

microRNA: mmu-miR-7672-5p
